GOMF_RNA_DIRECTED_DNA_POLYMERASE_ACTIVITY
Mus musculus, MSigDB 2026.2.Mm, GO molecular function

RNA-directed DNA polymerase activity

Exact source: GO:0003964

Members (8):
Dkc1, Polq, Ptges3, Tep1, Terc, Terf1, Terf2, Tert
